# decreased glycerol level

Organism: Mus musculus
Source: Mouse Genome Informatics, Mammalian Phenotype annotations of single-gene genotypes

reduced level of trihydroxy sugar alcohols that are precursors for synthesis of triacylglycerols, and of phospholipids and cellular glucose in the liver and adipose tissue; fat catabolism results in the release of glycerol and fatty acids into the bloodstream to be used as an energy source

Genes whose perturbation gives this phenotype (1):
- Adck2 (aarF domain containing kinase 2): Adck2<tm1(KOMP)Vlcg>/Adck2<+> PMID:31480808

Further genes annotated to more specific terms (28):
- Scube3 (signal peptide, CUB domain, EGF-like 3)
- Lipe (lipase E, hormone sensitive type)
- Defb14 (defensin beta 14)
- Nsun2 (NOL1/NOP2/Sun domain family member 2)
- Rpia (ribose 5-phosphate isomerase A)
- Entpd1 (ectonucleoside triphosphate diphosphohydrolase 1)
- Cblif (cobalamin binding intrinsic factor)
- Rpn2 (ribophorin II)
- Gsk3a (glycogen synthase kinase 3 alpha)
- Chd7 (chromodomain helicase DNA binding protein 7)
- Dop1b (DOP1 leucine zipper like protein B)
- Gys2 (glycogen synthase 2)
- Epb41l5 (erythrocyte membrane protein band 4.1 like 5)
- Aqp7 (aquaporin 7)
- Elk4 (ETS transcription factor ELK4)
- Thrb (thyroid hormone receptor beta)
- Bscl2 (BSCL2 lipid droplet biogenesis associated, seipin)
- Dhtkd1 (dehydrogenase E1 and transketolase domain containing 1)
- Ces1d (carboxylesterase 1D)
- P2rx7 (purinergic receptor P2X, ligand-gated ion channel, 7)
- Setmar (SET domain without mariner transposase fusion)
- Bhlhe40 (basic helix-loop-helix family, member e40)
- Sidt2 (SID1 transmembrane family, member 2)
- Mgll (monoglyceride lipase)
- P2ry13 (purinergic receptor P2Y, G-protein coupled 13)
- Cibar1 (CBY1 interacting BAR domain containing 1)
- Mindy1 (MINDY lysine 48 deubiquitinase 1)
- Lrig3 (leucine-rich repeats and immunoglobulin-like domains 3)

Identifier: MP:0003440
Synonyms: reduced glycerol level
Parent terms: is a abnormal glycerol level; is a decreased lipid level
Child terms with annotated genes: decreased circulating glycerol level (28); decreased urine glycerol level (1)
